microRNA: mmu-miR-758-5p
Species: Mus musculus
Database: DIANA-TarBase v9

Targets supported by HITS-CLIP (8):
H4c14 Dip2b Slc7a1 Zbtb18 S100a10 Tubgcp3 Trp53inp1 Zfp292
